Organism: Homo sapiens
Source: Harmonizome dataset NURSA Protein Complexes
Set type: protein complex
Association: protein-protein complex associations by identification of protein in complex recovered using IP-MS
Measurement: protein complex by immuno-precipitation followed by mass spectrometry

Genes (70):
CKAP5, FLNA, HNRNPM, API5, TP53BP1, PCMT1, TOP2A, LGALS7, DYNC1H1, TUBB, CLASP1, RPRD2, DSG1, MATR3, PHGDH, DLAT, PRPH, CNOT2, DCD, SNX2, TANC1, RIF1, EHMT1, SCAF8, KIF4A,
SCRIB, HSP90AA1, B3GLCT, CNOT1, HNRNPK, HSPA8, HCFC1, SEPTIN9, RUVBL1, KGD4, NCOR1, OGDH, SMC1A, HSPA5, NELFA, HSPA9, SEPHS1, HSPA1B, EP400, SRFBP1, RPP25, BAG2, LMNA, CLTC, TUBB2A,
TARDBP, TMPO, DLST, NUMA1, POLDIP3, DSP, GATAD2B, RACGAP1, PHF8, TUBB3, ZYX, RFWD3, HSPA6, NDRG1, DDX3X, VIM, DDX17, KIF23, MAGED2, RPS3

Gene list: BL2377 (RFWD3)
